ZNF737 (zinc finger protein 737)
Homo sapiens, ChEA3 tissue library, retina

Content: genes co-expressed with the factor in samples of this tissue

Co-expressed genes (300):
ZNF253, ZNF606, ZNF254, ZNF491, ZNF776, ZNF627, ZNF260, ZIK1, ZNF136, ZNF417, ZFP30, ZNF763, KDM6A, ZNF134, ZNF708, ZNF418, ZNF24, NEXMIF, TTC3, CECR2, ZNF211, ZNF781, ZNF841, ZNF180, ZNF420,
RP11-255H23.2, ZNF160, ZNF536, WNK3, ZNF112, MSI2, ZNF594, ZNF154, ZNF350, ZNF181, ZNF43, YPEL1, GPRASP3, BRWD3, ULK2, POLI, ZNF227, PIAS1, NRIP1, ZNF709, ZNF577, ZFP1, ZNF586, PAK5, BRWD1,
ZNF649, LRRC37B, ZNF528, ZNF551, PAK3, C21orf91, ZNF559, ZNF329, DPY19L3, RHOT1, ZNF671, DYRK1A, HSDL1, ZNF461, ZNF711, ZNF302, ZNF555, RP5-981L23.2, ZNF607, PPM1D, ZNF443, PRPSAP2, CDH20, ZFP90, ZNF880,
ZNF616, ZNF397, ZNF790, ZFP3, LTN1, MBTD1, ZNF610, ANKRD46, RBM39, PAXBP1, LAMTOR3, SUGP2, ZNF558, ZNF615, ZIC3, TMEM170A, INTS6L, MORC3, TCEAL7, PCDH19, PAFAH1B1, ZNF772, CRKL, VEZF1, ARK2C,
DLG3, ZNF132, CBFA2T2, INSM1, ZNF304, ZNF550, NLGN4X, CEP95, PCYT1B, RHBDL3, ZNF780B, SPG11, TAF9B, AC074141.3, ZNF626, ZNF614, ZKSCAN2, RP11-437B10.1, ZNF532, KDM3B, SPIN3, PEG3, WSB1, ZFP14, RSPH14,
CTD-3018O17.5, KCTD15, ZNF507, ZNF135, OFD1, HMGN1, ZNF543, RP3-389A20.5, ZMAT1, IREB2, GPM6A, NOL4, KIDINS220, PCMTD2, PNMA8A, MMD, CTPS2, GPRASP2, KLHL7, ATRX, ZSCAN2, RNF38, DDX17, SEMA6D, MTMR3,
AGO4, CHD6, ZIM2, ASXL3, PCDH11X, GPM6B, CNTNAP4, ZNF197, ZSCAN29, RRN3P1, OLIG2, DACH1, CASD1, KDM3A, ZNF146, ZNF22, VSTM2B, LRRC49, ZNF334, ZNF700, RSBN1, ZNF582, PJA1, EIF4A2, NINL,
SMAD4, TXNDC16, CDK5R1, UBXN7, GDPD1, CCP110, SS18L1, ZBTB18, ZSCAN26, VN1R108P, TCP11X2, MIB1, ATXN7L3B, ZNF738, TARS3, NHS, YTHDC1, MAGEE2, EPB41L5, RBMX, KIZ, ZNF821, ZNF559-ZNF177, CARD8, MYT1,
MTMR4, RABEP1, AC006116.22, SPAG9, GOLGA6L9, TAOK1, RP4-669P10.19, SMIM17, CELF2, ZNF682, HMG20A, FEM1B, ZNF337, ZNF10, EML1, LGI4, RND2, NAP1L3, CTDSPL2, TENM1, CHRNB4, KMT5B, GTF2IP4, ZNF570, SCARB2,
RELCH, ZNF14, ZNF609, MATR3, RTL5, EPX, GSE1, SATB1, MINDY2, MAGOH2P, DCLK1, ANP32A, ZNF84, ADAMTS18, GABPA, RP11-835E18.4, C9orf72, TMTC4, ZNF624, FAN1, OGA, PREX1, SHD, KDM5B, PJA2,
PLP1, ZNF512, ZNF404, SEZ6L, H3-3B, MSANTD4, CCNG2, LZTFL1, TTLL7, SETBP1, RALGAPA2, SENP7, TMEM121B, GRK3, RALGPS1, RAB28P5, IPO5P1, MAP4K3, DNAAF9, CLASP2, NUDT11, CRNKL1, SLAIN1, GATM, H3-3A,
C17orf75, FAM161A, SUZ12P1, RAB39B, EPM2AIP1, ZNF433, NREP, GABPB1, DAAM1, ZNF175, MATCAP2, ZNF521, DACH2, ZNF529, ZNF833P, RNF144A, LCA5, TRIM36, SON, C2CD5, MYEF2, ABAT, RAB11FIP1P1, FAM219B, CLK1
